AC109828.1
Homo sapiens, miEAA, NPInter mature

microRNAs (20):
- hsa-miR-1298-5p
- hsa-miR-135b-5p
- hsa-miR-15b-5p
- hsa-miR-16-1-3p
- hsa-miR-185-3p
- hsa-miR-18a-3p
- hsa-miR-18b-5p
- hsa-miR-195-3p
- hsa-miR-200c-3p
- hsa-miR-296-3p
- hsa-miR-329-3p
- hsa-miR-339-5p
- hsa-miR-362-5p
- hsa-miR-424-5p
- hsa-miR-4306
- hsa-miR-4735-5p
- hsa-miR-486-3p
- hsa-miR-497-3p
- hsa-miR-503-3p
- hsa-miR-532-3p
